Gene set: protein localization to microtubule (GO:0035372)
Species: Drosophila melanogaster
Database: FlyEnrichr library GO Biological Process GeneRIF Predicted zscore
Set type: genes predicted for the term from their co-expression with genes already linked to it

Genes (17):
- Nup153 (Nucleoporin 153kD)
- jumu (jumeau)
- nito (spenito)
- east (enhanced adult sensory threshold)
- pzg (putzig)
- Chro (Chromator)
- hang (hangover)
- CoRest (CoRest)
- pds5 (precocious dissociation of sisters 5)
- Polr2A (RNA polymerase II subunit A)
- Sfmbt (Scm-related gene containing four mbt domains)
- polybromo (polybromo)
- hop (hopscotch)
- disp (dispatched)
- ADD1 (ADD domain-containing protein 1)
- sl (small wing)
- Girdin (girdin)
